Kmn1 (kinetochore Mis12-Ndc80 network component 1)
Drosophila melanogaster, TransmiR v3, ChIP-seq

Level 1: binding at a predicted promoter (17):
dme-mir-999, dme-mir-4960, dme-mir-303, dme-mir-9382, dme-mir-982, dme-mir-2493, dme-mir-4969, dme-mir-4940, dme-mir-2494, dme-mir-3645, dme-mir-9374, dme-mir-4948, dme-mir-1015, dme-mir-4984, dme-mir-4962, dme-mir-10404, dme-mir-4961
